ZNF684 (zinc finger protein 684)
Homo sapiens, ChEA3 tissue library, other lower GI

Content: genes co-expressed with the factor in samples of this tissue

Co-expressed genes (300):
PPIL3 ACTR6 RPAP3 NUP42 XIAP PPM1K ESCO1 ARGLU1 CWC22 IFT25 POC5 DNAL1 UTP15 ADAT2 MTREX RBM25 ZNF570 METTL4 LRGUK EXOC1 SREK1 ZNF559 TSLIG2 TMEM68 NEMF
NDUFAF7 AMMECR1 RBM41 RABL3 FCF1 DNAI4 ZC2HC1A ZNF799 MDM2 SLC25A30 CEP135 ZNF100 GLMN SENP7 ZNF595 ZNF197 NPFFR1 CHMP1B2P ARID4B ZFP30 SMIM14 RP11-64D22.1 ING3 CCAR1 TAF13
OTUD6B FRRS1 ZNF540 PTGR2 ZNF461 SRSF11 U2SURP CEP57L1 HMGB1 PIGB CCDC121 CEP290 PRP4K AGBL3 DGKE ZNF876P PIGM ZNF431 ZNF669 MT-ATP8 DTD2 FBXO48 TMEM267 RP11-228M15.1 ZNF713
MTERF3 LIMS1 UBE2V2 VCPKMT HELQ GTF2H2 EBAG9 SLC68A2P DUS4L UEVLD SMC5 KIF3A CCDC18 BBIP1 ZNF846 NAA15 ARL6 GPALPP1 SANBR ZNF273 SWT1 FBXO22 EXOG ST8SIA5 ZMAT1
ZNF138 ZNF501 PTCD2 FGF9 CASP8 TENT4B SPRTN ZNF527 CEP76 DBR1 KRR1 SLC22A16 BTBD8 ESF1 ZCCHC4 SEPTIN14 LUC7L3 SLC30A8 IFT74 ZNHIT6 KIAA1958 ZBTB43 BRCC3 DENR TGDS
ZNF681 LRRC34 CCT6A3P TRA2A HAUS3 PNISR DNAJC24 DYNLT2 KCNE1 ERI2 MT-ND4L GPATCH2 ZNF277 PEX3 SIX4 TRMT9B RP11-255H23.5 VRK2 RP11-410L14.1 DTWD2 ZNF658 HNRNPDL PRPF40A PACRGL MYNN
EXOSC8 PTPN2 OSTCP1 RP11-110I1.5 ANKRA2 CATSPERH EMC2 UFL1 DMGDH RP11-258C19.4 SAMD13 MIS18BP1 NAA16 GON7 MTRF1 CHORDC1 TEX56P RP11-242D8.2 CTD-2561J22.2 BLOC1S5 PPIAL4G LYRM7 RP11-397J20.1 LPAR6 TADA2A
RP13-210D15.8 LRRIQ3 ALG1L13P AC006042.8 SNRNP48 PNN TLCD5 LCA5L ZNF66 RP11-724O16.1 ZNF566 AASDH BAZ1A CCDC39 GABPB2 OCLM CCDC158 PRIMPOL DNAJC25 RP11-458F8.1 NR2C1 ARID4A STX17 GPRASP3 RP11-562I5.2
CTD-2124B8.2 CTD-2623N2.3 MRPL42 RP3-468K18.6 FOXD4L5 ORC2 SLTM EIF1AX DCAF17 METTL14 PM20D2 ATP6AP1L RP1-7G5.5 ZNF432 RNF180 RP11-478C6.6 DCDC2 RP11-517P14.7 UBE2K PHF6 DMRTA1 ARL13A GTPBP10 RP11-326C3.16 SAXO6
THAP5 SRFBP1 MTATP6P26 MATCAP2 ZNF726 CATSPERE TRIM60P18 KIF6 SLX4IP DENND2C TMEM167B CCNC ZNF714 AC069282.6 SYT15 ZFP2 TRIM6 ICA1L RAB2B SPATA2P1 PRMT9 MTA3 RP11-562I5.1 SMN2 DCD
IFT80 CTD-2542C24.14 TFAM LSM8 RP11-611L7.2 AC008914.1 FRG1DP C5orf24 BNIP3P17 BMS1P16 RSF1 FRA10AC1 RP11-490K7.4 SLC16A12 RP11-603J24.9 AC087350.1 RP11-722G7.1 MBLAC2 TAF1D AL354822.1 RP11-454L9.2 MED17 SKA3 DZANK1 ZFP37
RRAGB SMIM17 LCTL VENTX ANP32E ZNF680 FAM221A RBMXL1 ZNF430 ZNF234 KBTBD6 VN1R83P ANKDD1A AC008746.5 ZNF546 RP11-585F1.6 GRIP1 KBTBD12 ANKRD49 UFM1 CCDC43 ZNF326 POLR2KP1 CTD-3105H18.4 GEN1
